Set: PMC4782175-pr5b00847 Si 002.xlsx-Table S4- PostTranscription Up-Gene
Species: Homo sapiens
Database: Enrichr library Rummagene signatures
Study: PMC4782175
Set type: gene sets mined from supplementary tables of open-access papers
Resource: https://rummagene.com/

Labelled up (50):
RPL22L1, ITGAX, PARP10, SQSTM1, IFI35, RCN3, P4HA1, SERPINB3, MX1, APOA2, GNG5, MX2, SRRM1, ELANE, LTF, HIP1R, STK4, FGG, SERPINF2, SERPINB4, DNTTIP2, ATP6V1E1, RPA3, DNMT1, NLE1,
FMNL1, PNN, SEC11C, NMI, MRTO4, BPI, PRTN3, CDC73, RFC4, ACBD5, ASNS, CLU, ADPGK, FKBP15, TUBG1, NFKB2, SLFN5, IL4I1, STXBP2, VAC14, GNG5B, CRTAP, S100A9, VGF, CAMP
